# Leucine iModulon

Organism: Acinetobacter baumannii AB5075
Source: iModulonDB, dataset precise139
Method: independent component analysis of an RNA expression compendium
Expression variance explained: 1.04%

Member genes:
- hutU (ABUW_0077): urocanate hydratase [Amino acid transport and metabolism]
- ABUW_1572: short-chain dehydrogenase/reductase [Lipid transport and metabolism]
- atoD (ABUW_2096): 3-oxoacid CoA-transferase, subunit A [Lipid transport and metabolism]
- atoA (ABUW_2097): 3-oxoacid CoA-transferase, subunit B [Lipid transport and metabolism]
- ABUW_2448: hypothetical protein [Cell wall/membrane/envelope biogenesis]
- ABUW_2449: putative SAM-dependent methyltransferase [Secondary metabolites biosynthesis, transport, and catabolism]
- ABUW_2450: long-chain fatty-acid-CoA ligase [Lipid transport and metabolism]
- ABUW_2451: transcriptional regulator AcrR family [Transcription]
- ABUW_2452: isovaleryl-CoA dehydrogenase [Lipid transport and metabolism]
- ABUW_2453: methylcrotonoyl-CoA carboxylase beta chain [Lipid transport and metabolism]
- mgh (ABUW_2454): 3-methylglutaconyl-CoA hydratase [Lipid transport and metabolism]
- ABUW_2455: methylcrotonoyl-CoA carboxylase subunit alpha [Lipid transport and metabolism]
- ABUW_2456: hydroxymethylglutaryl-CoA lyase [Amino acid transport and metabolism]

Regulator: ABUW_1645
Function: Manually annotated iModulon with genes associated with Leucine degradation
Category: Amino acid metabolism
Overlap with the known regulon: precision 62%, recall 7%
